Organism: Homo sapiens
Source: Probes & Drugs

Targets (4):
- CA12 (carbonic anhydrase 12): biochemical pActivity 8.0
- CA2 (carbonic anhydrase 2): biochemical pActivity 6.33
- CA9 (carbonic anhydrase 9): biochemical pActivity 7.62
- PTGS2 (prostaglandin-endoperoxide synthase 2): biochemical pActivity 5.31

Compound: PD181784
